Fragmented elastic fibers in the dermis
Homo sapiens, Human Phenotype Ontology gene annotations

Elastic fibers in the dermis exhibit an increased number of breaks associated with disorganization of the structure of the elastic fibers.

Identifier: HP:0025167
Synonyms: Fragmented elastic fibres in the dermis
Parent terms: is a Abnormal cutaneous elastic fiber morphology

Genes with this phenotype in their diseases (11):
- ATP6V1A (ATPase H+ transporting V1 subunit A): Autosomal recessive cutis laxa type 2, classic type (ORPHA:357074, very frequent)
- ATP6V0A2 (ATPase H+ transporting V0 subunit a2): Wrinkly skin syndrome (ORPHA:2834, very frequent); Autosomal recessive cutis laxa type 2, classic type (ORPHA:357074, very frequent)
- CYP26C1 (cytochrome P450 family 26 subfamily C member 1): Focal facial dermal dysplasia type IV (ORPHA:398189, frequent)
- CCDC91 (coiled-coil domain containing 91): Acrokeratoelastoidosis of Costa (ORPHA:38, very frequent)
- GGCX (gamma-glutamyl carboxylase): body skin hyperlaxity due to vitamin K-dependent coagulation factor deficiency (OMIM:610842, 3/3)
- LTBP1 (latent transforming growth factor beta binding protein 1): Autosomal recessive cutis laxa type 1 (ORPHA:90349, very frequent)
- EFEMP2 (EGF-like fibulin extracellular matrix protein 2): Autosomal recessive cutis laxa type 1 (ORPHA:90349, very frequent)
- ATP6V1E1 (ATPase H+ transporting V1 subunit E1): Autosomal recessive cutis laxa type 2, classic type (ORPHA:357074, very frequent)
- FBLN5 (fibulin 5): Autosomal dominant cutis laxa (ORPHA:90348, very frequent); Autosomal recessive cutis laxa type 1 (ORPHA:90349, very frequent)
- ALDH18A1 (aldehyde dehydrogenase 18 family member A1): Autosomal dominant cutis laxa (ORPHA:90348, very frequent)
- ELN (elastin): Autosomal dominant cutis laxa (ORPHA:90348, very frequent)
